TBX19 (T-box transcription factor 19)
Homo sapiens, ChEA3 tissue library, liver

Content: genes co-expressed with the factor in samples of this tissue

Co-expressed genes (300):
TMEM31, UNC45B, OR5M8, OFD1, CH17-258A22.4, APOOP5, TBC1D3L, OSBPL2, XXBAC-BCX105D18.9, YBX1P6, WASF4P, POPDC2, SLC25A14, CLUHP8, SPATA16, UFD1, PGBDF, ANKZF1, RP11-1084J3.1, GOLGA6L4, RP11-330H6.5, RBMX2, CDC14C, RP11-293B20.2, CRELD1,
LEUTX, OR52H1, GDI1, AC000077.2, TBC1D25, SPATA3, CYB5R1, ZNF211, ATP5F1AP4, RP11-580J4.1, RP6-186E3.1, PPIL1P1, TAFAZZIN, IMPG1, TSPYL2, OR5M14P, CENPT, GRXCR2, RP11-736I10.2, MYRFL, RP11-128A6.3, RP11-2C24.9, RP11-2L13.1, YWHAZ, CLEC4A,
CATSPERH, DDIT3, ARF1, KRT32, CTD-2325K12.1, GFAP, SSX14P, RPL31P47, IFRD1, BMS1P11, RP11-521P1.1, CTD-2620I22.2, CTC-523E23.10, METTL22, HMGB3P32, OTUD5, RFC5P1, OR10K2, STXBP2, WASH6P, DPPA5P2, FO538757.1, STRCP1, RPS15AP3, CAPN12,
ANAPC4, SIGLECL1, ZNF692, RP11-216N21.2, NRDC, SPO11, C1orf52, CIDECP1, AP1G2, RP11-686D22.2, TRIP4, OR52P2P, BNIP3P22, BEX4, HNRNPA1P1, NUP58P1, LARP7P4, RABL2A, OR4A40P, RP1-136J15.1, OR52R1, OR4C10P, OR4K3, RP11-192B18.1, GS1-466O4.3,
C10orf120, RP3-382I10.2, TRBV22-1, RANP5, ZNF558, AC062016.3, RP11-183K14.1, RPS7P7, LMBR1L, TRBV7-1, PHKG1P4, RP1-199H16.6, CTD-2062O1.1, AC007394.3, CLPTM1LP1, OR4A50P, OR4C45, KRTAP10-6, PRL, SQSTM1P1, RP11-40H19.1, RP11-305A4.5, RP5-884C9.3, VN1R17P, LL22NC03-23C6.12,
RP11-15J23.1, KRT18P56, RP11-35D5.4, SPATA31D4, OSER1, NDUFA12P1, TRIM63, CTC-499B15.1, ELOCP32, PRKRIP1, RP1-8B22.2, UQCRC2P1, PRAMEF30P, KRTAP19-4, RP11-252C24.2, LYLDT1, CST9LP1, RP11-68L18.2, HMGB1P28, RPS3AP30, OR5H8, PIGPP3, ENSAP3, CYCSP44, RP11-617O8.1,
RP11-90P16.2, RPL7P54, FRG2MP, RP3-340B19.2, OR4C48P, SPATA31D3, PGAM1P13, NXF4, AC018880.1, SNRPCP2, NXT1P1, MAGEA7P, ZNF736P1Y, NDUFS5P3, HSPB3, ATP6V1E1, ZGLP1, ACTR3P3, RP11-329N22.2, NRBF2P3, SMARCE1P2, RPEP3, RAB24, RP11-398A8.1, RHOC,
ELOCP3, DPRXP7, CTB-60E11.11, FAM193B, KYNUP2, EEF1B2P8, PRSS46P, OR2A25, MIA-RAB4B, RP11-781E19.1, OR10G3, OR5J1P, RP11-19N8.6, RP11-386B1.1, SETP8, RP11-956A19.1, WASH2P, RP11-760D2.10, OR10G8, CTD-2324A24.2, ALOX15B, RP4-680D5.4, CXCR5, TMEM50B, RP5-903E17.2,
MAGEB3, RP1-21P18.1, COX6CP11, TMEM185A, OST4, TRAV24, LIN37, OR10G7, AC092638.2, TBC1D3P2, RP11-46B11.2, CPNE1, ELSPBP1, ATF1P1, ZNF204P, RP1-197J16.1, RNFT1P3, LL22NC03-24A12.8, RP11-780M14.1, TBC1D3K, RNASE8, TLR10, ZSWIM5P3, TOPAZ1, CEACAM19,
HLA-DOB, TRAV16, STX1A, RP11-642E20.3, PPIAL4E, MTND5P21, STK38, RPS10P21, TEDDM2P, RP11-59H1.1, ADPRH, APOOP4, THEM5, ASLP1, LENEP, TOP3B, TBC1D29P, TOMM22P6, ATG4B, IGHVII-28-2, RP11-697E2.6, GOLGA6L9, CCDC60, AKAP17A, YPEL5,
ORMDL1, SUPT5H, CKLF-CMTM1, TRBV14, CTSA, EIF4A1P8, DRAM2, AHCYP4, DYNLRB1, SPATA45, RP11-63A23.2, CTAGE1, LY6G6C, ARL2BPP6, GRIPAP1, RPS18P13, S100Z, MRPS16P2, IGKV1D-43, RP11-507D14.4, RP11-182J1.14, GPR108, FAM219B, SGSM3, ELF5,
H2BW1, BRICD5, RPSAP7, RP3-401D24.1, PIEZO1P2, MANF, HSPA5, COG1, RPL23AP88, STAT4, DNAJB11, PBXIP1, SH2D1A, GCNA, AC007064.29, ATP6V0E1, ZNF248, AC005740.4, WASH7P, RP11-216P16.7, MUTYH, RP11-138H8.4, SSR4, AC008984.6, IP6K2
